Organism: Homo sapiens
Source: TransmiR v3, ChIP-seq

Level 1: binding at a predicted promoter (39):
hsa-mir-206, hsa-mir-4477b, hsa-mir-6884, hsa-mir-8089, hsa-mir-3612, hsa-mir-2054, hsa-mir-4303, hsa-mir-653, hsa-mir-8065, hsa-mir-1915, hsa-mir-7851, hsa-mir-6732, hsa-mir-6129, hsa-mir-1297, hsa-mir-1243, hsa-mir-4437, hsa-mir-7-1, hsa-mir-489, hsa-mir-12135, hsa-mir-3156-2, hsa-mir-3658, hsa-mir-302e, hsa-mir-1200, hsa-mir-1278, hsa-mir-5692c-1,
hsa-mir-4779, hsa-mir-6084, hsa-mir-5692a-2, hsa-mir-4796, hsa-mir-4477a, hsa-mir-8068, hsa-mir-4661, hsa-mir-491, hsa-mir-568, hsa-mir-7843, hsa-mir-8082, hsa-mir-4797, hsa-mir-4688, hsa-mir-12136

Level 2: binding at a promoter supported by high-throughput data (4):
- hsa-mir-1914
- hsa-mir-647
- hsa-mir-6766
- hsa-mir-4485

Transcription factor: SATB1 (SATB homeobox 1)
